Premalignant Lesion
Homo sapiens, Harmonizome dataset DisGeNET Gene-Phenotype Associations

Link: https://www.disgenet.org/browser/0/1/0/C0850639
Set type: phenotype
Association: gene-phenotype associations curated from genetic association studies
Measurement: genetic association by data aggregation from genome-wide association and other genetic association studies

Genes (20):
TRIM21, XRCC3, VIM, TGFA, GSTP1, CALR, CCND1, IL23A, RNF20, XRCC1, MUC4, BRAF, ASPRV1, IGF1R, SERPINB4, MTUS1, IGF2, TNF, RASSF1, TXN
